vesicle cargo loading
Homo sapiens, Harmonizome dataset GO Biological Process Annotations 2023

The formation of a protein complex between the coat proteins and proteins that are going to be transported by a vesicle. (Gene Ontology, GO_0035459)

Link: http://amigo.geneontology.org/amigo/term/GO_0035459
Set type: biological process
Association: gene-biological process associations from curated gene annotations
Measurement: association by literature curation

Genes (26):
MIA3 SEC24B KIF13A SEC24C SEC24A CTAGE1 SAR1A SEC24D SH2D2A SEC23A CIDEB SEC31A PICALM TMED2 TBC1D20 SEC31B CTAGE8 CTAGE9 TMED10 CTAGE15 CTAGE4 SEC23B RAB1A SEC13 MIA2
CTAGE6
